AC010525.7
Homo sapiens, miEAA, NPInter mature

microRNAs (4):
- hsa-miR-212-5p
- hsa-miR-29b-2-5p
- hsa-miR-29a-5p
- hsa-miR-132-3p
